Organism: Candida parapsilosis CDC317
Source: Gene Ontology annotations
Aspect: biological process
Evidence codes: IEA electronic annotation

Genes annotated directly: acts upstream of or within, IEA (8):
CPAR2_102670 CPAR2_109810 CPAR2_200570 CPAR2_206190 CPAR2_405370 CPAR2_601320 CPAR2_807780 SPB1

Further genes annotated to more specific terms (12):
ABP140 CPAR2_202170 CPAR2_202190 CPAR2_205180 CPAR2_209610 CPAR2_301490 CPAR2_407650 CPAR2_601560 CPAR2_603750 CPAR2_702780 CPAR2_800710 TRM1

GO term: methylation
The process in which a methyl group is covalently attached to a molecule.
Identifier: GO:0032259
Parent terms: is a metabolic process
Child terms with annotated genes: macromolecule methylation (14)
